# 4-Hydroxy-5-phenyltetrahydro-1,3-oxazin-2-one

Organism: Homo sapiens
Source: Harmonizome dataset HMDB Metabolites of Enzymes
Set type: metabolite
Association: protein-metabolite associations by manual literature curation
Measurement: association by literature curation

A benzene that has formula C10H11NO3. (Chemical Entities of Biological Interest Ontology, CHEBI_80593)

Genes (7):
- ADH1A (alcohol dehydrogenase 1A (class I), alpha polypeptide)
- ADH1B (alcohol dehydrogenase 1B (class I), beta polypeptide)
- ADH1C (alcohol dehydrogenase 1C (class I), gamma polypeptide)
- ADH4 (alcohol dehydrogenase 4 (class II), pi polypeptide)
- ADH5 (alcohol dehydrogenase 5 (class III), chi polypeptide)
- ADH6 (alcohol dehydrogenase 6 (class V))
- ADH7 (alcohol dehydrogenase 7 (class IV), mu or sigma polypeptide)

Link: http://www.hmdb.ca/metabolites/HMDB60389
